Organism: Homo sapiens
Source: Enrichr library Rummagene kinases
Set type: gene sets mined from supplementary tables of open-access papers
Resource: https://rummagene.com/

Genes (28):
ALG3 ATP2C2 CFC1 CFC1B DNASE1L2 FOXD4 FOXD4L1 FOXD4L3 FOXD4L4 FOXD4L5 FOXD4L6 KRR1 LEFTY1 LINS1 MAP3K14 MAP4K4 MBTPS2 MRPL52 OR2A5 OTUD3 PGLYRP4 PSMB6 RNF152 RPTN TEKT4
UPP2 XAB2 ZNF652

Gene set: PMC10243915-uxad037 Suppl Supplementary Table s1a.pdf-620-NRBP2 NRBP2
Study: PMC10243915
